Organism: Homo sapiens
Source: Probes & Drugs

Targets (6):
- CAMK2D (calcium/calmodulin dependent protein kinase II delta): inhibitor; biochemical pActivity 6.09
- CAMK2G (calcium/calmodulin dependent protein kinase II gamma): biochemical pActivity 6.0
- FLT3 (fms related receptor tyrosine kinase 3): inhibitor; biochemical pActivity 7.74; cellular pActivity 5.82
- MELK (maternal embryonic leucine zipper kinase): inhibitor; biochemical pActivity 7.64
- MKNK2 (MAPK interacting serine/threonine kinase 2): inhibitor; biochemical pActivity 6.12
- MYLK (myosin light chain kinase): biochemical pActivity 6.0

Compound: JNJ-47117096
